ASS1 (Homo sapiens): relations recorded in MSigDB transcription factor motif sets

ASS1 has its expression controlled by BACH2; GTF3A; JUN; LEF1; MAZ; MYC; MYCN; NFE2; NFE2L2; REPIN1; TCF3; TFAP2A; TFAP2C; VDR.